Organism: Drosophila melanogaster
Source: Alliance of Genome Resources curated wild-type expression

Genes expressed here (1):
- Gr64a (Gustatory receptor 64a): (adult stage, in situ reporter) PMID:26893070

Further genes annotated to more specific terms (8):
Gr43a, Ir20a, Ir56a, Ir60b, Ir67c, Ir94f, Ir94h, ppk28

Structure: labral sense organ chemosensory neuron
Chemosensory neuron that has a dendrite in a sensillum of the adult labral sense organ.
Identifier: FBbt:00048034
Parent terms: is a labral sense organ neuron; is a gustatory receptor neuron of the adult pharynx
Child terms with annotated genes: chemosensory neuron of adult labral sensillum 7 (9)
